# blood vessel endothelial cell differentiation (GO:0060837)

Organism: Danio rerio
Source: FishEnrichr library GO Biological Process GeneRIF Predicted zscore
Set type: genes predicted for the term from their co-expression with genes already linked to it

Genes (78):
cyp26b1, ldb2a, ltbp3, vgll4b, dll4, dusp6, tie1, klf4, ednraa, kank3, tmem88a, wt1b, kdrl, egr1, aqp8a.1, cdh5, il4r.1, sox18, myo1cb, quob, spry4, msna, jdp2b, pdgfrb, gadd45ab,
tpm4a, kdr, sox7, crip2, hspg2, egfra, dpt, cav1, fn1b, flt4, foxc1b, foxc1a, eng, fosl2, rhoua, robo4, mmp2, plod1a, adgra2, mdka, klf6a, socs3a, stab2, il6st, acvrl1,
bmp10, itgb1a, loxl3b, smad3a, creb3l2, fosab, aqp1a.1, trpv4, myo1ea, esama, gas6, piezo1, kdm6ba, serpine1, dysf, epas1b, ccdc80, cldn5a, igf2b, cavin1b, smad1, sparc, tnfrsf1a, heg1, tfpi2,
notch1b, gna12a, egfl7
